Set: TG(14:1(9Z)/22:5(7Z,10Z,13Z,16Z,19Z)/20:3n6)
Species: Homo sapiens
Database: Harmonizome dataset HMDB Metabolites of Enzymes
Link: http://www.hmdb.ca/metabolites/HMDB48356
Set type: metabolite
Association: protein-metabolite associations by manual literature curation
Measurement: association by literature curation

Genes (34):
DGAT1, PNPLA3, APOA1, LIPE, APOE, MOGAT3, PNLIPRP2, CETP, SLC27A1, CD36, CPT2, CEL, PNLIP, PLB1, LPL, PNPLA4, APOA4, LIPG, CPT1B, LIPC, LIPA, MTTP, CES1, P4HB, MOGAT1,
MGLL, DGAT2, PNLIPRP1, LIPF, APOB, APOA5, CPT1A, APOC3, MOGAT2
